microRNA set: JUN kinase phosphatase activity (GO:0008579)
Species: Homo sapiens
Database: miEAA, GO Annotations indirect mature

microRNAs (45):
- hsa-miR-1247-3p
- hsa-miR-127-5p
- hsa-miR-1273h-5p
- hsa-miR-1303
- hsa-miR-149-3p
- hsa-miR-16-1-3p
- hsa-miR-1827
- hsa-miR-1910-3p
- hsa-miR-24-3p
- hsa-miR-2467-3p
- hsa-miR-30b-3p
- hsa-miR-3160-3p
- hsa-miR-3192-5p
- hsa-miR-320e
- hsa-miR-3612
- hsa-miR-3689a-3p
- hsa-miR-3689b-3p
- hsa-miR-3689c
- hsa-miR-377-5p
- hsa-miR-3928-5p
- hsa-miR-4252
- hsa-miR-4257
- hsa-miR-4284
- hsa-miR-4487
- hsa-miR-455-3p
- hsa-miR-4635
- hsa-miR-4728-5p
- hsa-miR-5186
- hsa-miR-558
- hsa-miR-6086
- hsa-miR-6499-3p
- hsa-miR-650
- hsa-miR-6511a-5p
- hsa-miR-6516-5p
- hsa-miR-6758-5p
- hsa-miR-6779-5p
- hsa-miR-6780a-5p
- hsa-miR-6785-5p
- hsa-miR-6799-5p
- hsa-miR-6806-3p
- hsa-miR-6807-5p
- hsa-miR-6856-5p
- hsa-miR-6883-5p
- hsa-miR-7106-5p
- hsa-miR-7843-3p
